Organism: Homo sapiens
Source: Probes & Drugs

Targets (5):
- TERT (telomerase reverse transcriptase): cellular pActivity 6.74
- AKT1 (AKT serine/threonine kinase 1): biochemical pActivity 4.36; cellular pActivity 5.28
- MAPK14 (mitogen-activated protein kinase 14): cellular pActivity 5.92
- UCHL3 (ubiquitin C-terminal hydrolase L3): biochemical pActivity 7.3
- PIK3CG (phosphatidylinositol-4,5-bisphosphate 3-kinase catalytic subunit gamma): modulator

Compound: PERIFOSINE
